Coronary Vessel Anomalies
Homo sapiens, Rat Genome Database disease ontology annotations

Malformations of CORONARY VESSELS, either arteries or veins. Included are anomalous origins of coronary arteries; ARTERIOVENOUS FISTULA; CORONARY ANEURYSM; MYOCARDIAL BRIDGING; and others.

Identifier: DOID:9000018
Synonyms: Coronary Vessel Anomaly
Parent terms: is a congenital heart disease
Child terms with annotated genes: Spontaneous Coronary Artery Dissection (3)
Evidence codes: EXP inferred from experiment; ISO sequence orthology

Genes annotated directly (2):
- GCLC (glutamate-cysteine ligase catalytic subunit): EXP from CTD PMID:12598062
- GPC3 (glypican 3): ISO PMID:19733558

Further genes annotated to more specific terms (3):
F3, SMAD3, PHACTR1
